Organism: Macaca mulatta
Source: Gene Ontology annotations
Aspect: molecular function
Evidence codes: IBA biological aspect of ancestor; IEA electronic annotation

Genes annotated directly (1):
- LOC720345: enables, IBA; IEA

GO term: leukotriene-C(4) hydrolase activity
Catalysis of the reaction leukotriene C(4) + H2O= leukotriene D(4) + L-glutamate.
Identifier: GO:0002951
Parent terms: is a omega peptidase activity
